Organism: Caenorhabditis elegans
Source: WormBase phenotype annotations

Genes whose perturbation gives this phenotype (5):
- sel-1 (S5 DRBM domain-containing protein): (RNAi) WBPaper00013520
- cup-2 (Derlin-1): (RNAi) WBPaper00013520
- dnj-7 (J domain-containing protein): (RNAi) WBPaper00032192
- ero-1 (Endoplasmic oxidoreductin;Endoplasmic reticulum oxidoreductin-1): (RNAi) WBPaper00013520
- apy-1 (Apyrase apy-1): (RNAi) WBPaper00031456

Phenotype: unfolded protein accumulation
Animals accumulate unfolded proteins in the endoplasmic reticulum (ER) and or the mitochondria.
Identifier: WBPhenotype:0001486
Parent terms: is a cell stress response variant; is a protein metabolism variant
